# MRPL21

Organism: Homo sapiens
Source: Enrichr library BioPlex 2017
Set type: proteins that physically interact with the named protein or belong to its complex
Resource: http://bioplex.hms.harvard.edu/

Genes (19):
- MRPL10 (mitochondrial ribosomal protein L10)
- MTIF2 (mitochondrial translational initiation factor 2)
- MRPL47 (mitochondrial ribosomal protein L47)
- NDUFAF5 (NADH:ubiquinone oxidoreductase complex assembly factor 5)
- MRPL50 (mitochondrial ribosomal protein L50)
- NBEA (neurobeachin)
- GTPBP8 (GTP binding protein 8)
- MRPS30 (mitochondrial ribosomal protein S30)
- MRPL4 (mitochondrial ribosomal protein L4)
- IARS2 (isoleucyl-tRNA synthetase 2, mitochondrial)
- AUH (AU RNA binding methylglutaconyl-CoA hydratase)
- FDXR (ferredoxin reductase)
- LARS2 (leucyl-tRNA synthetase 2, mitochondrial)
- MRPL42 (mitochondrial ribosomal protein L42)
- MRPL20 (mitochondrial ribosomal protein L20)
- HARS2 (histidyl-tRNA synthetase 2, mitochondrial)
- NDUFAF7 (NADH:ubiquinone oxidoreductase complex assembly factor 7)
- ELAC2 (elaC ribonuclease Z 2)
- TOP3A (DNA topoisomerase III alpha)
